histone chaperone activity
Canis lupus familiaris, Gene Ontology annotations

Binding to and carrying a histone or a histone complex to unload or deposit it as a nucleosome. The histone can be newly synthesized or result from nucleosome disassembly (either spontaneously, or by a histone chaperone).

Identifier: GO:0140713
Synonyms: histone carrier activity
Parent terms: is a protein carrier activity
Child terms with annotated genes: H3-H4 histone complex chaperone activity (2); H2A-H2B histone complex chaperone activity (2); ATP-dependent histone chaperone activity (3)
Aspect: molecular function
Evidence codes: IBA biological aspect of ancestor; IEA electronic annotation

Genes annotated directly (1):
- VPS72 (vacuolar protein sorting 72 homolog): enables, IBA; IEA

Genes annotated directly: enables, IEA (5):
- SPTY2D1 (SPT2 chromatin protein domain containing 1)
- APLF (aprataxin and PNKP like factor)
- ASF1A (anti-silencing function 1A histone chaperone)
- PRDM12 (PR/SET domain 12)
- IPO9 (importin 9)

Further genes annotated to more specific terms (6):
DAXX, SMARCAD1, CHAF1A, HIRIP3, SUPT16H, MYD88
